Organism: Danio rerio
Source: Gene Ontology annotations
Aspect: molecular function
Evidence codes: IBA biological aspect of ancestor; ISS sequence or structural similarity

Genes annotated directly (1):
- mocs3 (molybdenum cofactor synthesis 3): enables, ISS; IBA

GO term: URM1 activating enzyme activity
Catalysis of the activation of the small ubiquitin-related modifier URM1, through the formation of an ATP-dependent high-energy thiolester bond.
Identifier: GO:0042292
Parent terms: is a ubiquitin-like modifier activating enzyme activity
